Alzheimers Disease(Mus musculus)
Mus musculus (genes given as human orthologs), Harmonizome dataset WikiPathways Pathways 2014

Link: http://www.wikipathways.org/instance/WP2075_r78427
Set type: pathway

Genes (73):
- ADAM10 (ADAM metallopeptidase domain 10)
- ADAM17 (ADAM metallopeptidase domain 17)
- APAF1 (apoptotic peptidase activating factor 1)
- APBB1 (amyloid beta precursor protein binding family B member 1)
- APH1A (aph-1A gamma-secretase subunit)
- APOE (apolipoprotein E)
- APP (amyloid beta precursor protein)
- ATF6 (activating transcription factor 6)
- ATP2A1 (ATPase sarcoplasmic/endoplasmic reticulum Ca2+ transporting 1)
- ATP2A2 (ATPase sarcoplasmic/endoplasmic reticulum Ca2+ transporting 2)
- ATP2A3 (ATPase sarcoplasmic/endoplasmic reticulum Ca2+ transporting 3)
- BACE1 (beta-secretase 1)
- BAD (BCL2 associated agonist of cell death)
- BID (BH3 interacting domain death agonist)
- CACNA1C (calcium voltage-gated channel subunit alpha1 C)
- CACNA1D (calcium voltage-gated channel subunit alpha1 D)
- CACNA1F (calcium voltage-gated channel subunit alpha1 F)
- CACNA1S (calcium voltage-gated channel subunit alpha1 S)
- CALML3 (calmodulin like 3)
- CALML5 (calmodulin like 5)
- CAPN1 (calpain 1)
- CAPN2 (calpain 2)
- CASP3 (caspase 3)
- CASP7 (caspase 7)
- CASP8 (caspase 8)
- CASP9 (caspase 9)
- CDK5 (cyclin dependent kinase 5)
- CDK5R1 (cyclin dependent kinase 5 regulatory subunit 1)
- CHP1 (calcineurin like EF-hand protein 1)
- CHP2 (calcineurin like EF-hand protein 2)
- EIF2AK3 (eukaryotic translation initiation factor 2 alpha kinase 3)
- ERN1 (endoplasmic reticulum to nucleus signaling 1)
- FADD (Fas associated via death domain)
- FAS (Fas cell surface death receptor)
- GNAQ (G protein subunit alpha q)
- GRIN1 (glutamate ionotropic receptor NMDA type subunit 1)
- GRIN2A (glutamate ionotropic receptor NMDA type subunit 2A)
- GRIN2B (glutamate ionotropic receptor NMDA type subunit 2B)
- GRIN2C (glutamate ionotropic receptor NMDA type subunit 2C)
- GRIN2D (glutamate ionotropic receptor NMDA type subunit 2D)
- GSK3B (glycogen synthase kinase 3 beta)
- HSD17B10 (hydroxysteroid 17-beta dehydrogenase 10)
- IDE (insulin degrading enzyme)
- IL1B (interleukin 1 beta)
- ITPR1 (inositol 1,4,5-trisphosphate receptor type 1)
- ITPR2 (inositol 1,4,5-trisphosphate receptor type 2)
- ITPR3 (inositol 1,4,5-trisphosphate receptor type 3)
- LPL (lipoprotein lipase)
- LRP1 (LDL receptor related protein 1)
- MAPK1 (mitogen-activated protein kinase 1)
- MAPK3 (mitogen-activated protein kinase 3)
- MAPT (microtubule associated protein tau)
- MME (membrane metalloendopeptidase)
- NAE1 (NEDD8 activating enzyme E1 subunit 1)
- NCSTN (nicastrin)
- NOS1 (nitric oxide synthase 1)
- PLCB1 (phospholipase C beta 1)
- PLCB2 (phospholipase C beta 2)
- PLCB3 (phospholipase C beta 3)
- PLCB4 (phospholipase C beta 4)
- PPP3CA (protein phosphatase 3 catalytic subunit alpha)
- PPP3CB (protein phosphatase 3 catalytic subunit beta)
- PPP3CC (protein phosphatase 3 catalytic subunit gamma)
- PPP3R1 (protein phosphatase 3 regulatory subunit B, alpha)
- PPP3R2 (protein phosphatase 3 regulatory subunit B, beta)
- PSEN1 (presenilin 1)
- PSEN2 (presenilin 2)
- PSENEN (presenilin enhancer, gamma-secretase subunit)
- RYR3 (ryanodine receptor 3)
- SNCA (synuclein alpha)
- TNF (tumor necrosis factor)
- TNFRSF1A (TNF receptor superfamily member 1A)
- TP53 (tumor protein p53)
